# zinc ion import into Golgi lumen

Organism: Candida parapsilosis CDC317
Source: Gene Ontology annotations
Aspect: biological process
Evidence codes: IEA electronic annotation

The directed import of zinc(2+) from the cytosol across the Golgi membrane into the Golgi lumen.

Genes annotated directly (1):
- CPAR2_403020 (Zn(2+) transporter): acts upstream of or within, IEA

Identifier: GO:1904257
Synonyms: cytosol to Golgi apparatus zinc transport; zinc II ion import across Golgi membrane; zinc ion import across Golgi membrane; zinc ion import into Golgi apparatus; zinc(2+) import across Golgi membrane
Parent terms: is a zinc ion import into organelle; is a cytosol to Golgi apparatus transport
